Disease: short stature, hearing loss, retinitis pigmentosa, and distinctive facies
Species: Homo sapiens
Database: Rat Genome Database disease ontology annotations
Description: A syndrome that is characterized by short stature, brachydactyly, dysmorphic facial features, hearing loss, and visual impairment and that has material basis in homozygous or compound heterozygous mutation in the EXOSC2 gene on chromosome 9q34.
Identifier: DOID:0081175
Synonyms: EXOSC2-related condition; RETINITIS PIGMENTOSA-HEARING LOSS-PREMATURE AGING-SHORT STATURE-FACIAL DYSMORPHISM SYNDROME; SHRF
Parent terms: is a autosomal recessive disease; is a retinitis pigmentosa; is a syndrome; is a Facies; is a Hearing Loss; is a Dwarfism
Evidence codes: IAGP association of genotype and phenotype

Genes annotated directly (1):
- EXOSC2 (exosome component 2): IAGP from ClinVar; IAGP from OMIM; IAGP from ClinVar PMID:14647208; 2 more
